Insulin signaling pathway
Homo sapiens, miEAA, KEGG mature

microRNAs (1676):
hsa-let-7a-2-3p hsa-let-7a-3p hsa-let-7a-5p hsa-let-7b-3p hsa-let-7b-5p hsa-let-7c-3p hsa-let-7c-5p hsa-let-7d-5p hsa-let-7e-5p hsa-let-7f-1-3p hsa-let-7f-2-3p hsa-let-7f-5p hsa-let-7g-3p hsa-let-7g-5p hsa-let-7i-5p hsa-miR-1-3p hsa-miR-1-5p hsa-miR-100-3p hsa-miR-100-5p hsa-miR-101-3p hsa-miR-103a-3p hsa-miR-103b hsa-miR-105-5p hsa-miR-106a-3p hsa-miR-106a-5p
hsa-miR-106b-3p hsa-miR-106b-5p hsa-miR-107 hsa-miR-10a-5p hsa-miR-10b-5p hsa-miR-1178-3p hsa-miR-1180-3p hsa-miR-1183 hsa-miR-1184 hsa-miR-1185-1-3p hsa-miR-1185-2-3p hsa-miR-1193 hsa-miR-1199-3p hsa-miR-1200 hsa-miR-1202 hsa-miR-1203 hsa-miR-1205 hsa-miR-1206 hsa-miR-1207-3p hsa-miR-1207-5p hsa-miR-1208 hsa-miR-122-5p hsa-miR-1224-3p hsa-miR-1225-3p hsa-miR-1225-5p
hsa-miR-1226-5p hsa-miR-1227-3p hsa-miR-1228-3p hsa-miR-1229-3p hsa-miR-122b-3p hsa-miR-1233-3p hsa-miR-1234-3p hsa-miR-1236-3p hsa-miR-1237-3p hsa-miR-1237-5p hsa-miR-1238-3p hsa-miR-124-3p hsa-miR-124-5p hsa-miR-1244 hsa-miR-1245b-3p hsa-miR-1245b-5p hsa-miR-1246 hsa-miR-1248 hsa-miR-1249-5p hsa-miR-1250-3p hsa-miR-1251-5p hsa-miR-1252-5p hsa-miR-1253 hsa-miR-1255a hsa-miR-1255b-2-3p
hsa-miR-1255b-5p hsa-miR-1256 hsa-miR-1257 hsa-miR-125a-3p hsa-miR-125a-5p hsa-miR-125b-5p hsa-miR-126-3p hsa-miR-126-5p hsa-miR-1260a hsa-miR-1260b hsa-miR-1261 hsa-miR-1262 hsa-miR-1264 hsa-miR-1265 hsa-miR-1266-3p hsa-miR-1266-5p hsa-miR-1267 hsa-miR-1268a hsa-miR-1268b hsa-miR-1269a hsa-miR-1269b hsa-miR-127-5p hsa-miR-1271-3p hsa-miR-1271-5p hsa-miR-1272
hsa-miR-1273h-3p hsa-miR-1273h-5p hsa-miR-1275 hsa-miR-1276 hsa-miR-1277-5p hsa-miR-1279 hsa-miR-128-3p hsa-miR-1281 hsa-miR-1282 hsa-miR-1285-3p hsa-miR-1285-5p hsa-miR-1286 hsa-miR-1288-3p hsa-miR-129-1-3p hsa-miR-129-2-3p hsa-miR-129-5p hsa-miR-1290 hsa-miR-1292-5p hsa-miR-1293 hsa-miR-1295b-3p hsa-miR-1295b-5p hsa-miR-1296-3p hsa-miR-1296-5p hsa-miR-1297 hsa-miR-1298-3p
hsa-miR-1298-5p hsa-miR-1303 hsa-miR-1304-3p hsa-miR-1304-5p hsa-miR-1305 hsa-miR-1306-5p hsa-miR-1307-3p hsa-miR-130a-3p hsa-miR-130b-3p hsa-miR-130b-5p hsa-miR-132-3p hsa-miR-132-5p hsa-miR-1321 hsa-miR-1324 hsa-miR-133a-3p hsa-miR-133b hsa-miR-134-5p hsa-miR-1343-3p hsa-miR-1343-5p hsa-miR-135a-5p hsa-miR-135b-3p hsa-miR-135b-5p hsa-miR-136-3p hsa-miR-137-3p hsa-miR-138-2-3p
hsa-miR-138-5p hsa-miR-139-5p hsa-miR-140-3p hsa-miR-141-3p hsa-miR-142-3p hsa-miR-142-5p hsa-miR-143-3p hsa-miR-143-5p hsa-miR-144-3p hsa-miR-145-3p hsa-miR-145-5p hsa-miR-1468-3p hsa-miR-146a-3p hsa-miR-146a-5p hsa-miR-146b-5p hsa-miR-1470 hsa-miR-148a-3p hsa-miR-148a-5p hsa-miR-148b-3p hsa-miR-149-3p hsa-miR-149-5p hsa-miR-150-3p hsa-miR-150-5p hsa-miR-151a-3p hsa-miR-151a-5p
hsa-miR-151b hsa-miR-152-3p hsa-miR-152-5p hsa-miR-153-3p hsa-miR-153-5p hsa-miR-154-3p hsa-miR-154-5p hsa-miR-155-3p hsa-miR-155-5p hsa-miR-1587 hsa-miR-15a-5p hsa-miR-15b-3p hsa-miR-15b-5p hsa-miR-16-2-3p hsa-miR-16-5p hsa-miR-17-3p hsa-miR-17-5p hsa-miR-181a-5p hsa-miR-181b-2-3p hsa-miR-181b-3p hsa-miR-181b-5p hsa-miR-181c-5p hsa-miR-181d-5p hsa-miR-182-3p hsa-miR-182-5p
hsa-miR-1827 hsa-miR-183-5p hsa-miR-184 hsa-miR-185-3p hsa-miR-185-5p hsa-miR-186-3p hsa-miR-186-5p hsa-miR-188-3p hsa-miR-188-5p hsa-miR-18a-3p hsa-miR-18a-5p hsa-miR-18b-3p hsa-miR-1908-3p hsa-miR-1908-5p hsa-miR-1909-3p hsa-miR-190a-3p hsa-miR-190a-5p hsa-miR-190b-5p hsa-miR-191-5p hsa-miR-1910-3p hsa-miR-1910-5p hsa-miR-1911-5p hsa-miR-1912-3p hsa-miR-1913 hsa-miR-1914-3p
hsa-miR-1914-5p hsa-miR-1915-3p hsa-miR-1915-5p hsa-miR-192-3p hsa-miR-192-5p hsa-miR-193a-3p hsa-miR-193a-5p hsa-miR-193b-3p hsa-miR-193b-5p hsa-miR-194-3p hsa-miR-194-5p hsa-miR-195-3p hsa-miR-195-5p hsa-miR-196a-5p hsa-miR-196b-3p hsa-miR-196b-5p hsa-miR-197-3p hsa-miR-1972 hsa-miR-1976 hsa-miR-199a-3p hsa-miR-199a-5p hsa-miR-19a-3p hsa-miR-19a-5p hsa-miR-19b-1-5p hsa-miR-19b-2-5p
hsa-miR-19b-3p hsa-miR-200a-3p hsa-miR-200b-3p hsa-miR-200c-3p hsa-miR-202-3p hsa-miR-202-5p hsa-miR-203a-3p hsa-miR-203a-5p hsa-miR-203b-3p hsa-miR-203b-5p hsa-miR-204-3p hsa-miR-204-5p hsa-miR-205-3p hsa-miR-205-5p hsa-miR-2054 hsa-miR-206 hsa-miR-208a-3p hsa-miR-208b-3p hsa-miR-20a-3p hsa-miR-20a-5p hsa-miR-20b-5p hsa-miR-21-3p hsa-miR-21-5p hsa-miR-210-3p hsa-miR-211-3p
hsa-miR-211-5p hsa-miR-2110 hsa-miR-2113 hsa-miR-2115-5p hsa-miR-2116-3p hsa-miR-2117 hsa-miR-212-5p hsa-miR-214-3p hsa-miR-214-5p hsa-miR-215-3p hsa-miR-215-5p hsa-miR-216a-3p hsa-miR-216a-5p hsa-miR-216b-3p hsa-miR-216b-5p hsa-miR-217-5p hsa-miR-218-1-3p hsa-miR-218-5p hsa-miR-219a-2-3p hsa-miR-219a-5p hsa-miR-219b-3p hsa-miR-22-3p hsa-miR-221-3p hsa-miR-221-5p hsa-miR-222-3p
hsa-miR-223-3p hsa-miR-223-5p hsa-miR-224-3p hsa-miR-224-5p hsa-miR-2276-3p hsa-miR-2276-5p hsa-miR-2277-3p hsa-miR-2278 hsa-miR-2355-3p hsa-miR-2392 hsa-miR-23a-3p hsa-miR-23b-3p hsa-miR-24-1-5p hsa-miR-24-2-5p hsa-miR-24-3p hsa-miR-2467-3p hsa-miR-25-3p hsa-miR-25-5p hsa-miR-2681-5p hsa-miR-26a-1-3p hsa-miR-26a-5p hsa-miR-26b-3p hsa-miR-26b-5p hsa-miR-27a-3p hsa-miR-27a-5p
hsa-miR-27b-3p hsa-miR-28-5p hsa-miR-2861 hsa-miR-2909 hsa-miR-296-3p hsa-miR-297 hsa-miR-298 hsa-miR-299-3p hsa-miR-29a-3p hsa-miR-29a-5p hsa-miR-29b-1-5p hsa-miR-29b-3p hsa-miR-29c-3p hsa-miR-301a-3p hsa-miR-301a-5p hsa-miR-301b-3p hsa-miR-301b-5p hsa-miR-302a-3p hsa-miR-302a-5p hsa-miR-302b-3p hsa-miR-302c-3p hsa-miR-302c-5p hsa-miR-302d-3p hsa-miR-302e hsa-miR-302f
hsa-miR-3064-3p hsa-miR-3064-5p hsa-miR-3065-3p hsa-miR-3065-5p hsa-miR-3074-5p hsa-miR-30a-3p hsa-miR-30a-5p hsa-miR-30b-3p hsa-miR-30b-5p hsa-miR-30c-1-3p hsa-miR-30c-2-3p hsa-miR-30c-5p hsa-miR-30d-3p hsa-miR-30d-5p hsa-miR-30e-3p hsa-miR-30e-5p hsa-miR-31-3p hsa-miR-3118 hsa-miR-3119 hsa-miR-3120-3p hsa-miR-3120-5p hsa-miR-3121-3p hsa-miR-3121-5p hsa-miR-3123 hsa-miR-3124-3p
hsa-miR-3125 hsa-miR-3126-3p hsa-miR-3126-5p hsa-miR-3127-3p hsa-miR-3127-5p hsa-miR-3130-5p hsa-miR-3131 hsa-miR-3134 hsa-miR-3135a hsa-miR-3135b hsa-miR-3136-5p hsa-miR-3140-3p hsa-miR-3140-5p hsa-miR-3142 hsa-miR-3143 hsa-miR-3144-5p hsa-miR-3145-5p hsa-miR-3148 hsa-miR-3149 hsa-miR-3150a-3p hsa-miR-3150b-3p hsa-miR-3151-3p hsa-miR-3152-3p hsa-miR-3153 hsa-miR-3155a
hsa-miR-3155b hsa-miR-3156-3p hsa-miR-3157-3p hsa-miR-3157-5p hsa-miR-3158-5p hsa-miR-3159 hsa-miR-3160-5p hsa-miR-3161 hsa-miR-3162-5p hsa-miR-3163 hsa-miR-3166 hsa-miR-3167 hsa-miR-3170 hsa-miR-3173-3p hsa-miR-3173-5p hsa-miR-3175 hsa-miR-3177-3p hsa-miR-3177-5p hsa-miR-3179 hsa-miR-3182 hsa-miR-3183 hsa-miR-3184-5p hsa-miR-3185 hsa-miR-3187-3p hsa-miR-3187-5p
hsa-miR-3188 hsa-miR-3189-5p hsa-miR-3190-3p hsa-miR-3190-5p hsa-miR-3191-3p hsa-miR-3191-5p hsa-miR-3192-3p hsa-miR-3192-5p hsa-miR-3194-3p hsa-miR-3198 hsa-miR-32-3p hsa-miR-32-5p hsa-miR-3200-5p hsa-miR-3201 hsa-miR-3202 hsa-miR-320a-3p hsa-miR-320b hsa-miR-320c hsa-miR-320d hsa-miR-323a-3p hsa-miR-324-3p hsa-miR-324-5p hsa-miR-326 hsa-miR-328-5p hsa-miR-329-3p
hsa-miR-329-5p hsa-miR-330-3p hsa-miR-330-5p hsa-miR-331-3p hsa-miR-335-3p hsa-miR-335-5p hsa-miR-338-3p hsa-miR-339-3p hsa-miR-339-5p hsa-miR-33a-3p hsa-miR-33a-5p hsa-miR-33b-3p hsa-miR-33b-5p hsa-miR-340-3p hsa-miR-340-5p hsa-miR-342-3p hsa-miR-342-5p hsa-miR-345-3p hsa-miR-346 hsa-miR-34a-5p hsa-miR-34b-3p hsa-miR-34c-3p hsa-miR-34c-5p hsa-miR-3529-3p hsa-miR-3605-5p
hsa-miR-3606-3p hsa-miR-3609 hsa-miR-361-3p hsa-miR-361-5p hsa-miR-3612 hsa-miR-3613-3p hsa-miR-3613-5p hsa-miR-3614-3p hsa-miR-3616-3p hsa-miR-3616-5p hsa-miR-3617-5p hsa-miR-3619-3p hsa-miR-3619-5p hsa-miR-362-3p hsa-miR-362-5p hsa-miR-3620-5p hsa-miR-3622a-3p hsa-miR-3622b-3p hsa-miR-3622b-5p hsa-miR-363-3p hsa-miR-363-5p hsa-miR-3646 hsa-miR-3649 hsa-miR-3650 hsa-miR-3651
hsa-miR-3652 hsa-miR-3658 hsa-miR-3659 hsa-miR-365a-3p hsa-miR-365a-5p hsa-miR-365b-3p hsa-miR-365b-5p hsa-miR-3660 hsa-miR-3662 hsa-miR-3663-5p hsa-miR-3664-3p hsa-miR-3665 hsa-miR-3666 hsa-miR-3667-3p hsa-miR-3667-5p hsa-miR-3668 hsa-miR-367-3p hsa-miR-367-5p hsa-miR-3671 hsa-miR-3672 hsa-miR-3674 hsa-miR-3675-5p hsa-miR-3678-3p hsa-miR-3678-5p hsa-miR-3679-3p
hsa-miR-3680-3p hsa-miR-3681-3p hsa-miR-3682-5p hsa-miR-3684 hsa-miR-3686 hsa-miR-3688-5p hsa-miR-3689a-3p hsa-miR-3689b-3p hsa-miR-3689c hsa-miR-3689d hsa-miR-369-3p hsa-miR-3690 hsa-miR-3692-3p hsa-miR-3692-5p hsa-miR-370-3p hsa-miR-3714 hsa-miR-371a-5p hsa-miR-371b-3p hsa-miR-371b-5p hsa-miR-372-3p hsa-miR-372-5p hsa-miR-373-3p hsa-miR-373-5p hsa-miR-374a-3p hsa-miR-374a-5p
hsa-miR-374b-3p hsa-miR-374b-5p hsa-miR-374c-5p hsa-miR-375-3p hsa-miR-376a-3p hsa-miR-376a-5p hsa-miR-376b-3p hsa-miR-376c-3p hsa-miR-377-3p hsa-miR-377-5p hsa-miR-378a-3p hsa-miR-378a-5p hsa-miR-378b hsa-miR-378c hsa-miR-378d hsa-miR-378e hsa-miR-378f hsa-miR-378g hsa-miR-378h hsa-miR-378i hsa-miR-379-3p hsa-miR-380-3p hsa-miR-382-3p hsa-miR-382-5p hsa-miR-383-3p
hsa-miR-384 hsa-miR-3908 hsa-miR-3909 hsa-miR-3911 hsa-miR-3912-5p hsa-miR-3913-3p hsa-miR-3914 hsa-miR-3915 hsa-miR-3916 hsa-miR-3918 hsa-miR-3919 hsa-miR-3921 hsa-miR-3922-5p hsa-miR-3924 hsa-miR-3925-5p hsa-miR-3926 hsa-miR-3927-3p hsa-miR-3927-5p hsa-miR-3928-3p hsa-miR-3929 hsa-miR-3934-5p hsa-miR-3936 hsa-miR-3941 hsa-miR-3942-3p hsa-miR-3944-5p
hsa-miR-3972 hsa-miR-3973 hsa-miR-3974 hsa-miR-3976 hsa-miR-3977 hsa-miR-3978 hsa-miR-409-3p hsa-miR-409-5p hsa-miR-410-3p hsa-miR-411-3p hsa-miR-411-5p hsa-miR-412-3p hsa-miR-421 hsa-miR-422a hsa-miR-423-3p hsa-miR-423-5p hsa-miR-424-5p hsa-miR-425-3p hsa-miR-425-5p hsa-miR-4251 hsa-miR-4252 hsa-miR-4253 hsa-miR-4254 hsa-miR-4256 hsa-miR-4257
hsa-miR-4258 hsa-miR-4260 hsa-miR-4261 hsa-miR-4263 hsa-miR-4266 hsa-miR-4270 hsa-miR-4271 hsa-miR-4275 hsa-miR-4276 hsa-miR-4277 hsa-miR-4279 hsa-miR-4280 hsa-miR-4282 hsa-miR-4283 hsa-miR-4284 hsa-miR-4285 hsa-miR-4286 hsa-miR-4287 hsa-miR-4288 hsa-miR-4289 hsa-miR-429 hsa-miR-4290 hsa-miR-4291 hsa-miR-4292 hsa-miR-4294
hsa-miR-4295 hsa-miR-4297 hsa-miR-4299 hsa-miR-4301 hsa-miR-4302 hsa-miR-4303 hsa-miR-4304 hsa-miR-4306 hsa-miR-4307 hsa-miR-4308 hsa-miR-4309 hsa-miR-4310 hsa-miR-4311 hsa-miR-4312 hsa-miR-4314 hsa-miR-4317 hsa-miR-4319 hsa-miR-432-3p hsa-miR-432-5p hsa-miR-4320 hsa-miR-4324 hsa-miR-4325 hsa-miR-4328 hsa-miR-4329 hsa-miR-433-3p
hsa-miR-433-5p hsa-miR-4418 hsa-miR-4420 hsa-miR-4421 hsa-miR-4422 hsa-miR-4423-3p hsa-miR-4423-5p hsa-miR-4424 hsa-miR-4425 hsa-miR-4428 hsa-miR-4429 hsa-miR-4430 hsa-miR-4433a-3p hsa-miR-4433a-5p hsa-miR-4433b-3p hsa-miR-4433b-5p hsa-miR-4435 hsa-miR-4436a hsa-miR-4436b-3p hsa-miR-4436b-5p hsa-miR-4437 hsa-miR-4438 hsa-miR-4439 hsa-miR-4441 hsa-miR-4443
hsa-miR-4445-5p hsa-miR-4446-5p hsa-miR-4447 hsa-miR-4452 hsa-miR-4453 hsa-miR-4455 hsa-miR-4457 hsa-miR-4458 hsa-miR-4463 hsa-miR-4465 hsa-miR-4467 hsa-miR-4468 hsa-miR-4469 hsa-miR-4471 hsa-miR-4472 hsa-miR-4473 hsa-miR-4474-3p hsa-miR-4475 hsa-miR-4477a hsa-miR-4478 hsa-miR-448 hsa-miR-4480 hsa-miR-4482-3p hsa-miR-4482-5p hsa-miR-4483
hsa-miR-4484 hsa-miR-4486 hsa-miR-4487 hsa-miR-4488 hsa-miR-4489 hsa-miR-4490 hsa-miR-4491 hsa-miR-4492 hsa-miR-4494 hsa-miR-4495 hsa-miR-4496 hsa-miR-4498 hsa-miR-4499 hsa-miR-449a hsa-miR-449b-3p hsa-miR-449b-5p hsa-miR-4500 hsa-miR-4501 hsa-miR-4503 hsa-miR-4504 hsa-miR-4509 hsa-miR-450a-1-3p hsa-miR-450a-2-3p hsa-miR-450b-5p hsa-miR-4510
hsa-miR-4514 hsa-miR-4515 hsa-miR-4517 hsa-miR-4518 hsa-miR-4519 hsa-miR-451a hsa-miR-451b hsa-miR-452-3p hsa-miR-452-5p hsa-miR-4524a-3p hsa-miR-4524a-5p hsa-miR-4524b-3p hsa-miR-4524b-5p hsa-miR-4525 hsa-miR-4526 hsa-miR-4527 hsa-miR-4529-5p hsa-miR-4530 hsa-miR-4533 hsa-miR-4534 hsa-miR-4536-5p hsa-miR-4537 hsa-miR-4538 hsa-miR-4539 hsa-miR-454-3p
hsa-miR-454-5p hsa-miR-455-3p hsa-miR-455-5p hsa-miR-4632-3p hsa-miR-4632-5p hsa-miR-4634 hsa-miR-4635 hsa-miR-4636 hsa-miR-4638-3p hsa-miR-4638-5p hsa-miR-4639-3p hsa-miR-4639-5p hsa-miR-4640-3p hsa-miR-4640-5p hsa-miR-4643 hsa-miR-4644 hsa-miR-4645-3p hsa-miR-4646-3p hsa-miR-4646-5p hsa-miR-4649-3p hsa-miR-4649-5p hsa-miR-4650-5p hsa-miR-4651 hsa-miR-4652-3p hsa-miR-4652-5p
hsa-miR-4653-5p hsa-miR-4655-3p hsa-miR-4656 hsa-miR-4657 hsa-miR-4659a-3p hsa-miR-4659a-5p hsa-miR-4659b-3p hsa-miR-4659b-5p hsa-miR-466 hsa-miR-4660 hsa-miR-4662a-3p hsa-miR-4662a-5p hsa-miR-4663 hsa-miR-4664-5p hsa-miR-4665-5p hsa-miR-4666a-3p hsa-miR-4666b hsa-miR-4667-3p hsa-miR-4668-3p hsa-miR-4668-5p hsa-miR-4670-5p hsa-miR-4671-3p hsa-miR-4672 hsa-miR-4674 hsa-miR-4675
hsa-miR-4676-3p hsa-miR-4676-5p hsa-miR-4677-3p hsa-miR-4678 hsa-miR-4679 hsa-miR-4680-3p hsa-miR-4680-5p hsa-miR-4682 hsa-miR-4684-5p hsa-miR-4685-3p hsa-miR-4686 hsa-miR-4687-3p hsa-miR-4687-5p hsa-miR-4688 hsa-miR-4689 hsa-miR-4690-3p hsa-miR-4691-3p hsa-miR-4691-5p hsa-miR-4692 hsa-miR-4693-3p hsa-miR-4695-3p hsa-miR-4695-5p hsa-miR-4696 hsa-miR-4697-5p hsa-miR-4698
hsa-miR-4699-3p hsa-miR-4699-5p hsa-miR-4701-3p hsa-miR-4701-5p hsa-miR-4703-3p hsa-miR-4704-3p hsa-miR-4706 hsa-miR-4708-5p hsa-miR-4709-3p hsa-miR-4709-5p hsa-miR-4710 hsa-miR-4711-5p hsa-miR-4713-5p hsa-miR-4715-3p hsa-miR-4716-3p hsa-miR-4716-5p hsa-miR-4717-5p hsa-miR-4719 hsa-miR-4720-3p hsa-miR-4722-3p hsa-miR-4722-5p hsa-miR-4723-3p hsa-miR-4723-5p hsa-miR-4724-5p hsa-miR-4725-3p
hsa-miR-4725-5p hsa-miR-4726-3p hsa-miR-4726-5p hsa-miR-4727-5p hsa-miR-4728-5p hsa-miR-4729 hsa-miR-4730 hsa-miR-4731-3p hsa-miR-4731-5p hsa-miR-4732-3p hsa-miR-4732-5p hsa-miR-4733-3p hsa-miR-4733-5p hsa-miR-4735-5p hsa-miR-4736 hsa-miR-4739 hsa-miR-4740-5p hsa-miR-4741 hsa-miR-4742-3p hsa-miR-4743-3p hsa-miR-4743-5p hsa-miR-4744 hsa-miR-4747-5p hsa-miR-4749-3p hsa-miR-4749-5p
hsa-miR-4750-3p hsa-miR-4752 hsa-miR-4753-3p hsa-miR-4753-5p hsa-miR-4755-3p hsa-miR-4755-5p hsa-miR-4756-3p hsa-miR-4756-5p hsa-miR-4757-3p hsa-miR-4757-5p hsa-miR-4758-3p hsa-miR-4760-3p hsa-miR-4760-5p hsa-miR-4761-3p hsa-miR-4761-5p hsa-miR-4762-3p hsa-miR-4762-5p hsa-miR-4763-3p hsa-miR-4763-5p hsa-miR-4764-5p hsa-miR-4765 hsa-miR-4768-3p hsa-miR-4768-5p hsa-miR-4769-3p hsa-miR-4770
hsa-miR-4771 hsa-miR-4772-3p hsa-miR-4773 hsa-miR-4774-3p hsa-miR-4774-5p hsa-miR-4775 hsa-miR-4776-3p hsa-miR-4777-3p hsa-miR-4777-5p hsa-miR-4778-5p hsa-miR-4779 hsa-miR-4780 hsa-miR-4781-3p hsa-miR-4782-3p hsa-miR-4783-5p hsa-miR-4784 hsa-miR-4786-3p hsa-miR-4786-5p hsa-miR-4787-5p hsa-miR-4789-3p hsa-miR-4789-5p hsa-miR-4790-3p hsa-miR-4791 hsa-miR-4793-3p hsa-miR-4793-5p
hsa-miR-4795-3p hsa-miR-4795-5p hsa-miR-4796-3p hsa-miR-4797-5p hsa-miR-4799-5p hsa-miR-4801 hsa-miR-4802-3p hsa-miR-4803 hsa-miR-4804-3p hsa-miR-483-3p hsa-miR-483-5p hsa-miR-484 hsa-miR-485-3p hsa-miR-485-5p hsa-miR-486-3p hsa-miR-486-5p hsa-miR-487a-3p hsa-miR-487b-3p hsa-miR-489-3p hsa-miR-490-5p hsa-miR-491-3p hsa-miR-492 hsa-miR-493-3p hsa-miR-493-5p hsa-miR-494-3p
hsa-miR-495-3p hsa-miR-495-5p hsa-miR-496 hsa-miR-497-3p hsa-miR-497-5p hsa-miR-498-5p hsa-miR-499a-3p hsa-miR-499a-5p hsa-miR-499b-3p hsa-miR-499b-5p hsa-miR-5000-3p hsa-miR-5000-5p hsa-miR-5001-5p hsa-miR-5002-3p hsa-miR-5002-5p hsa-miR-5003-5p hsa-miR-5006-3p hsa-miR-5006-5p hsa-miR-5007-5p hsa-miR-500a-3p hsa-miR-500a-5p hsa-miR-500b-5p hsa-miR-501-3p hsa-miR-501-5p hsa-miR-5010-3p
hsa-miR-5010-5p hsa-miR-5011-5p hsa-miR-502-3p hsa-miR-502-5p hsa-miR-503-3p hsa-miR-503-5p hsa-miR-504-3p hsa-miR-505-3p hsa-miR-505-5p hsa-miR-506-3p hsa-miR-506-5p hsa-miR-507 hsa-miR-508-3p hsa-miR-508-5p hsa-miR-5087 hsa-miR-5089-3p hsa-miR-5089-5p hsa-miR-509-3-5p hsa-miR-509-5p hsa-miR-5094 hsa-miR-510-3p hsa-miR-510-5p hsa-miR-511-3p hsa-miR-512-3p hsa-miR-512-5p
hsa-miR-513a-3p hsa-miR-513a-5p hsa-miR-513b-5p hsa-miR-513c-3p hsa-miR-513c-5p hsa-miR-514a-5p hsa-miR-514b-5p hsa-miR-515-3p hsa-miR-515-5p hsa-miR-516a-3p hsa-miR-516b-3p hsa-miR-516b-5p hsa-miR-517-5p hsa-miR-5186 hsa-miR-5187-5p hsa-miR-5189-5p hsa-miR-518a-5p hsa-miR-518c-5p hsa-miR-518d-5p hsa-miR-518e-5p hsa-miR-518f-5p hsa-miR-5190 hsa-miR-5192 hsa-miR-5193 hsa-miR-5194
hsa-miR-5196-3p hsa-miR-5196-5p hsa-miR-5197-3p hsa-miR-519a-3p hsa-miR-519a-5p hsa-miR-519b-3p hsa-miR-519b-5p hsa-miR-519c-3p hsa-miR-519c-5p hsa-miR-519d-3p hsa-miR-519e-3p hsa-miR-519e-5p hsa-miR-520a-3p hsa-miR-520b-3p hsa-miR-520c-3p hsa-miR-520c-5p hsa-miR-520d-3p hsa-miR-520d-5p hsa-miR-520e-3p hsa-miR-520f-3p hsa-miR-520f-5p hsa-miR-520g-3p hsa-miR-520g-5p hsa-miR-520h hsa-miR-522-3p
hsa-miR-522-5p hsa-miR-523-5p hsa-miR-524-5p hsa-miR-526a-5p hsa-miR-526b-3p hsa-miR-526b-5p hsa-miR-527 hsa-miR-532-3p hsa-miR-532-5p hsa-miR-539-3p hsa-miR-539-5p hsa-miR-541-3p hsa-miR-541-5p hsa-miR-542-3p hsa-miR-542-5p hsa-miR-543 hsa-miR-544a hsa-miR-544b hsa-miR-545-3p hsa-miR-548a-3p hsa-miR-548a-5p hsa-miR-548aa hsa-miR-548ab hsa-miR-548ac hsa-miR-548ad-5p
hsa-miR-548ae-3p hsa-miR-548ae-5p hsa-miR-548ag hsa-miR-548ah-3p hsa-miR-548ah-5p hsa-miR-548ai hsa-miR-548aj-3p hsa-miR-548aj-5p hsa-miR-548ak hsa-miR-548am-3p hsa-miR-548am-5p hsa-miR-548an hsa-miR-548ap-3p hsa-miR-548ap-5p hsa-miR-548aq-3p hsa-miR-548aq-5p hsa-miR-548ar-3p hsa-miR-548ar-5p hsa-miR-548as-3p hsa-miR-548as-5p hsa-miR-548at-3p hsa-miR-548au-5p hsa-miR-548av-5p hsa-miR-548aw hsa-miR-548ay-3p
hsa-miR-548ay-5p hsa-miR-548az-3p hsa-miR-548az-5p hsa-miR-548b-3p hsa-miR-548b-5p hsa-miR-548ba hsa-miR-548bb-3p hsa-miR-548bb-5p hsa-miR-548c-3p hsa-miR-548c-5p hsa-miR-548d-3p hsa-miR-548d-5p hsa-miR-548e-3p hsa-miR-548e-5p hsa-miR-548f-3p hsa-miR-548f-5p hsa-miR-548g-5p hsa-miR-548h-3p hsa-miR-548h-5p hsa-miR-548i hsa-miR-548j-3p hsa-miR-548j-5p hsa-miR-548k hsa-miR-548l hsa-miR-548n
hsa-miR-548o-5p hsa-miR-548s hsa-miR-548t-3p hsa-miR-548t-5p hsa-miR-548u hsa-miR-548w hsa-miR-548x-3p hsa-miR-548x-5p hsa-miR-548y hsa-miR-548z hsa-miR-550a-3-5p hsa-miR-550a-3p hsa-miR-550a-5p hsa-miR-550b-2-5p hsa-miR-550b-3p hsa-miR-551b-5p hsa-miR-552-3p hsa-miR-552-5p hsa-miR-557 hsa-miR-5571-3p hsa-miR-5571-5p hsa-miR-5572 hsa-miR-558 hsa-miR-5580-3p hsa-miR-5581-5p
hsa-miR-5582-3p hsa-miR-5582-5p hsa-miR-5584-5p hsa-miR-5585-3p hsa-miR-5586-3p hsa-miR-5587-5p hsa-miR-5589-3p hsa-miR-5589-5p hsa-miR-559 hsa-miR-5590-3p hsa-miR-5590-5p hsa-miR-5591-3p hsa-miR-561-3p hsa-miR-561-5p hsa-miR-562 hsa-miR-564 hsa-miR-567 hsa-miR-568 hsa-miR-5680 hsa-miR-5682 hsa-miR-5683 hsa-miR-5684 hsa-miR-5685 hsa-miR-5687 hsa-miR-5688
hsa-miR-5689 hsa-miR-569 hsa-miR-5690 hsa-miR-5692a hsa-miR-5692b hsa-miR-5692c hsa-miR-5693 hsa-miR-5696 hsa-miR-5697 hsa-miR-5698 hsa-miR-5699-3p hsa-miR-5699-5p hsa-miR-570-3p hsa-miR-570-5p hsa-miR-5700 hsa-miR-5702 hsa-miR-5707 hsa-miR-573 hsa-miR-574-5p hsa-miR-575 hsa-miR-576-5p hsa-miR-577 hsa-miR-578 hsa-miR-579-3p hsa-miR-580-3p
hsa-miR-580-5p hsa-miR-582-5p hsa-miR-583 hsa-miR-584-3p hsa-miR-584-5p hsa-miR-585-3p hsa-miR-585-5p hsa-miR-586 hsa-miR-588 hsa-miR-589-3p hsa-miR-590-3p hsa-miR-592 hsa-miR-593-5p hsa-miR-595 hsa-miR-596 hsa-miR-597-3p hsa-miR-597-5p hsa-miR-598-3p hsa-miR-599 hsa-miR-603 hsa-miR-605-3p hsa-miR-6069 hsa-miR-607 hsa-miR-6071 hsa-miR-6072
hsa-miR-6074 hsa-miR-6076 hsa-miR-6077 hsa-miR-6079 hsa-miR-608 hsa-miR-6081 hsa-miR-6083 hsa-miR-6085 hsa-miR-6086 hsa-miR-6088 hsa-miR-6089 hsa-miR-611 hsa-miR-612 hsa-miR-6124 hsa-miR-6127 hsa-miR-6128 hsa-miR-6129 hsa-miR-613 hsa-miR-6130 hsa-miR-6131 hsa-miR-6132 hsa-miR-6133 hsa-miR-6134 hsa-miR-615-3p hsa-miR-616-3p
hsa-miR-616-5p hsa-miR-6165 hsa-miR-618 hsa-miR-619-3p hsa-miR-619-5p hsa-miR-622 hsa-miR-623 hsa-miR-624-5p hsa-miR-625-3p hsa-miR-625-5p hsa-miR-627-3p hsa-miR-628-5p hsa-miR-632 hsa-miR-634 hsa-miR-636 hsa-miR-637 hsa-miR-640 hsa-miR-641 hsa-miR-642a-3p hsa-miR-642a-5p hsa-miR-642b-3p hsa-miR-642b-5p hsa-miR-644a hsa-miR-646 hsa-miR-648
hsa-miR-6499-3p hsa-miR-650 hsa-miR-6500-3p hsa-miR-6501-5p hsa-miR-6503-3p hsa-miR-6503-5p hsa-miR-6504-3p hsa-miR-6504-5p hsa-miR-6505-5p hsa-miR-6506-5p hsa-miR-6507-5p hsa-miR-6508-3p hsa-miR-6508-5p hsa-miR-6509-3p hsa-miR-651-3p hsa-miR-651-5p hsa-miR-6510-5p hsa-miR-6511a-5p hsa-miR-6512-3p hsa-miR-6515-3p hsa-miR-6515-5p hsa-miR-6516-3p hsa-miR-6516-5p hsa-miR-652-3p hsa-miR-653-5p
hsa-miR-654-3p hsa-miR-654-5p hsa-miR-655-3p hsa-miR-655-5p hsa-miR-656-3p hsa-miR-658 hsa-miR-660-3p hsa-miR-661 hsa-miR-663a hsa-miR-663b hsa-miR-664a-3p hsa-miR-664b-3p hsa-miR-664b-5p hsa-miR-665 hsa-miR-668-3p hsa-miR-670-3p hsa-miR-670-5p hsa-miR-671-5p hsa-miR-6715a-3p hsa-miR-6716-5p hsa-miR-6718-5p hsa-miR-6719-3p hsa-miR-6720-5p hsa-miR-6721-5p hsa-miR-6722-3p
hsa-miR-6727-3p hsa-miR-6728-3p hsa-miR-6728-5p hsa-miR-6729-5p hsa-miR-6730-3p hsa-miR-6731-5p hsa-miR-6732-3p hsa-miR-6733-3p hsa-miR-6733-5p hsa-miR-6734-3p hsa-miR-6734-5p hsa-miR-6735-5p hsa-miR-6736-3p hsa-miR-6736-5p hsa-miR-6737-5p hsa-miR-6738-5p hsa-miR-6739-5p hsa-miR-6740-3p hsa-miR-6741-3p hsa-miR-6742-3p hsa-miR-6743-5p hsa-miR-6744-3p hsa-miR-6744-5p hsa-miR-6745 hsa-miR-6747-3p
hsa-miR-6747-5p hsa-miR-6748-3p hsa-miR-6748-5p hsa-miR-6749-3p hsa-miR-675-3p hsa-miR-6750-5p hsa-miR-6752-5p hsa-miR-6753-3p hsa-miR-6753-5p hsa-miR-6754-5p hsa-miR-6756-3p hsa-miR-6756-5p hsa-miR-6758-3p hsa-miR-6758-5p hsa-miR-6760-3p hsa-miR-6761-5p hsa-miR-6763-5p hsa-miR-6764-3p hsa-miR-6764-5p hsa-miR-6765-3p hsa-miR-6765-5p hsa-miR-6766-3p hsa-miR-6766-5p hsa-miR-6768-3p hsa-miR-6768-5p
hsa-miR-6769a-3p hsa-miR-6769a-5p hsa-miR-6769b-3p hsa-miR-6769b-5p hsa-miR-6770-3p hsa-miR-6770-5p hsa-miR-6771-3p hsa-miR-6773-3p hsa-miR-6776-5p hsa-miR-6777-3p hsa-miR-6777-5p hsa-miR-6778-3p hsa-miR-6779-3p hsa-miR-6779-5p hsa-miR-6780a-3p hsa-miR-6780a-5p hsa-miR-6780b-3p hsa-miR-6780b-5p hsa-miR-6782-5p hsa-miR-6783-3p hsa-miR-6783-5p hsa-miR-6785-5p hsa-miR-6786-3p hsa-miR-6786-5p hsa-miR-6787-3p
hsa-miR-6787-5p hsa-miR-6788-5p hsa-miR-6789-3p hsa-miR-6789-5p hsa-miR-6790-3p hsa-miR-6791-3p hsa-miR-6791-5p hsa-miR-6792-3p hsa-miR-6792-5p hsa-miR-6794-3p hsa-miR-6794-5p hsa-miR-6795-3p hsa-miR-6795-5p hsa-miR-6797-3p hsa-miR-6797-5p hsa-miR-6798-5p hsa-miR-6799-3p hsa-miR-6799-5p hsa-miR-6801-5p hsa-miR-6803-3p hsa-miR-6805-5p hsa-miR-6807-5p hsa-miR-6808-3p hsa-miR-6808-5p hsa-miR-6809-3p
hsa-miR-6809-5p hsa-miR-6810-5p hsa-miR-6812-5p hsa-miR-6813-5p hsa-miR-6814-5p hsa-miR-6815-3p hsa-miR-6817-3p hsa-miR-6817-5p hsa-miR-6818-5p hsa-miR-6819-5p hsa-miR-6821-3p hsa-miR-6821-5p hsa-miR-6822-5p hsa-miR-6823-5p hsa-miR-6824-3p hsa-miR-6825-5p hsa-miR-6826-3p hsa-miR-6827-3p hsa-miR-6829-3p hsa-miR-6829-5p hsa-miR-6830-5p hsa-miR-6831-5p hsa-miR-6832-3p hsa-miR-6832-5p hsa-miR-6833-3p
hsa-miR-6833-5p hsa-miR-6834-5p hsa-miR-6835-3p hsa-miR-6836-5p hsa-miR-6838-5p hsa-miR-6840-3p hsa-miR-6841-3p hsa-miR-6842-5p hsa-miR-6843-3p hsa-miR-6844 hsa-miR-6845-3p hsa-miR-6846-3p hsa-miR-6846-5p hsa-miR-6848-3p hsa-miR-6848-5p hsa-miR-6849-3p hsa-miR-6851-5p hsa-miR-6852-3p hsa-miR-6852-5p hsa-miR-6853-3p hsa-miR-6853-5p hsa-miR-6855-5p hsa-miR-6856-3p hsa-miR-6856-5p hsa-miR-6857-3p
hsa-miR-6857-5p hsa-miR-6858-3p hsa-miR-6858-5p hsa-miR-6859-3p hsa-miR-6859-5p hsa-miR-6860 hsa-miR-6861-5p hsa-miR-6862-5p hsa-miR-6864-3p hsa-miR-6864-5p hsa-miR-6866-3p hsa-miR-6866-5p hsa-miR-6867-3p hsa-miR-6867-5p hsa-miR-6868-3p hsa-miR-6869-5p hsa-miR-6870-5p hsa-miR-6871-3p hsa-miR-6871-5p hsa-miR-6873-3p hsa-miR-6873-5p hsa-miR-6875-3p hsa-miR-6875-5p hsa-miR-6878-3p hsa-miR-6878-5p
hsa-miR-6879-3p hsa-miR-6879-5p hsa-miR-6880-5p hsa-miR-6881-3p hsa-miR-6882-3p hsa-miR-6882-5p hsa-miR-6883-3p hsa-miR-6883-5p hsa-miR-6884-5p hsa-miR-6885-3p hsa-miR-6885-5p hsa-miR-6887-3p hsa-miR-6887-5p hsa-miR-6888-3p hsa-miR-6888-5p hsa-miR-6889-5p hsa-miR-6890-3p hsa-miR-6890-5p hsa-miR-6891-3p hsa-miR-6891-5p hsa-miR-6892-3p hsa-miR-6893-3p hsa-miR-6893-5p hsa-miR-6894-3p hsa-miR-6894-5p
hsa-miR-6895-5p hsa-miR-7-1-3p hsa-miR-7-2-3p hsa-miR-7-5p hsa-miR-708-3p hsa-miR-708-5p hsa-miR-7106-3p hsa-miR-7106-5p hsa-miR-7107-3p hsa-miR-7107-5p hsa-miR-7108-3p hsa-miR-7108-5p hsa-miR-7109-3p hsa-miR-7110-3p hsa-miR-7110-5p hsa-miR-7111-3p hsa-miR-7111-5p hsa-miR-7112-3p hsa-miR-7112-5p hsa-miR-7113-3p hsa-miR-7114-5p hsa-miR-7151-3p hsa-miR-7151-5p hsa-miR-7152-5p hsa-miR-7154-3p
hsa-miR-7154-5p hsa-miR-7155-5p hsa-miR-7156-3p hsa-miR-7157-5p hsa-miR-7158-3p hsa-miR-7158-5p hsa-miR-7159-3p hsa-miR-7160-5p hsa-miR-7161-5p hsa-miR-7162-3p hsa-miR-7162-5p hsa-miR-744-3p hsa-miR-744-5p hsa-miR-7515 hsa-miR-759 hsa-miR-760 hsa-miR-761 hsa-miR-762 hsa-miR-764 hsa-miR-765 hsa-miR-766-3p hsa-miR-766-5p hsa-miR-769-3p hsa-miR-769-5p hsa-miR-7703
hsa-miR-7843-3p hsa-miR-7843-5p hsa-miR-7844-5p hsa-miR-7845-5p hsa-miR-7847-3p hsa-miR-7851-3p hsa-miR-7853-5p hsa-miR-7854-3p hsa-miR-7856-5p hsa-miR-7973 hsa-miR-7974 hsa-miR-8054 hsa-miR-8055 hsa-miR-8059 hsa-miR-8060 hsa-miR-8061 hsa-miR-8062 hsa-miR-8063 hsa-miR-8064 hsa-miR-8067 hsa-miR-8068 hsa-miR-8069 hsa-miR-8073 hsa-miR-8075 hsa-miR-8077
hsa-miR-8080 hsa-miR-8082 hsa-miR-8085 hsa-miR-8087 hsa-miR-8485 hsa-miR-873-3p hsa-miR-873-5p hsa-miR-876-3p hsa-miR-876-5p hsa-miR-877-3p hsa-miR-877-5p hsa-miR-885-3p hsa-miR-885-5p hsa-miR-887-5p hsa-miR-888-3p hsa-miR-888-5p hsa-miR-889-3p hsa-miR-890 hsa-miR-891a-3p hsa-miR-891b hsa-miR-892b hsa-miR-892c-3p hsa-miR-9-3p hsa-miR-9-5p hsa-miR-922
hsa-miR-924 hsa-miR-92a-1-5p hsa-miR-92a-2-5p hsa-miR-92a-3p hsa-miR-92b-3p hsa-miR-92b-5p hsa-miR-93-3p hsa-miR-93-5p hsa-miR-935 hsa-miR-937-5p hsa-miR-939-3p hsa-miR-939-5p hsa-miR-940 hsa-miR-941 hsa-miR-942-5p hsa-miR-943 hsa-miR-944 hsa-miR-95-5p hsa-miR-9500 hsa-miR-96-3p hsa-miR-96-5p hsa-miR-98-3p hsa-miR-98-5p hsa-miR-99a-5p hsa-miR-99b-3p
hsa-miR-99b-5p
